# Breast_Parker09_1232genes_IntrinsicGenes_hu2006

Organism: Homo sapiens
Source: GeneSigDB
Tissue: Breast
Study organism: Human
Platform: multiple platforms
Source paper: PMID 19204204, SupplementaryTable11

Supplementary Table 1- Intrinsic List Hu2006 Long

Genes (1125):
NFIA CYRIB HOXB7 TCAP KCNS3 TTLL4 IQCE CDT1 WASHC5 SLC1A1 TCF3 NEBL FAM117A OSTF1 MRPL34 CPSF3 LSM1 ATP6V0A4 CX3CL1 PGM1 H3-7 RDX BAHCC1 VWA1 UCHL3
SNF8 MCM2 H2AC15 HSD17B2 GSTK1 MSH2 ACTB FYCO1 ZNF783 CBR4 TNFSF4 MMP7 NARF REG1A PDXK CMTM7 RAB39B NDUFA7 PSMC5 CCNH SLC13A3 STK24 CLU MRAS CRYZ
KLK7 RESF1 CALB1 SLC25A4 CMAS MYDGF DBF4 EIF4EBP1 RELB CSTB OPLAH CRIP1 FANCA RPL29 MUM1 INSM1 CD38 BRI3BP LAMA3 PTHLH EXT2 COMMD10 FBP1 MS4A1 NFIB
KCNC2 TXN H2BC11 CLIC6 PKIB DEF6 SPACA9 ITGB4 RRM1 ARPC5L BFSP1 TOP1MT SORCS1 CLTC MAN2B1 PLAAT1 CCDC77 IL13RA1 ADIRF NIBAN1 RTN4IP1 CASP7 OCIAD2 ZFTRAF1 ACOT1
FAM107B FAM222B DQX1 POP7 GTPBP3 AKAP1 SOBP MAGEA3 DBNDD2 CLIP4 TLE2 NPEPPS SDC1 PFDN2 NDUFB1 SLC39A6 KRT17 PARD6A NUF2 ZSCAN18 GART XYLT2 BEST4 PRSS33 KRT37
TTYH1 PGCKA1 MND1 GNB4 CTAG2 ZDHHC13 AMZ2 TRAF4 NDE1 HDAC2 STC2 IRF4 MRPS15 SLC39A4 NUDCD1 PYCR1 NMI RTF2 PURB AGT MMP1 PLCB1 DNPH1 SELENOW CLDN4
METRN CXXC5 HSPA2 KIN RAB3A AMPD2 PPP2R5A H2AC6 ZNF614 TSPAN31 INTS4 THAP12 RPL36AL MRPS31 LTB AREG CHI3L2 SEMA3C HEATR6 RLN2 NUDT5 MORC4 IGBP1 IFIT5 DCPS
MTCH1 CELSR1 PISD PSMB4 MSMB WDR59 LDLRAD4 C3orf18 TCEAL1 PNPLA3 SCPEP1 TMEM139 KREMEN2 NEURL1 GLG1 CYP4X1 RAB30 NDRG2 MRPL58 ELOVL5 CASP3 TP53INP1 ACTR3B WNT3 TRAF2
NEK2 ATXN10 SUGT1 MTMR2 LCE1C WWP2 FABP7 PIM2 DRC9 HDC MIEN1 LIMD2 ZNF133 ASS1 PSMB1 EZH2 FBXO25 ATAD2 PER2 RIGI NEK6 CIRBP RBM8A CPB1 IRX4
TSPAN13 ARNT2 CGNL1 CEP68 ZDHHC14 CYC1 GSC FOXA1 EFNA4 FHOD1 KCNN4 MRPL48 SUMF1 FXYD6 MARCO PLCXD1 UCN CENPU SLC40A1 FKBP11 REPIN1 AGO4 RPL36 FCRL5 LAMB3
SIGLEC12 GKAP1 GTF2IP1 NIPSNAP3A FGF13 GALNT2 POMC SPAG5 SFRP1 ATOX1 CDV3 CA8 NDUFB10 TMEM126A CD3D CLNS1A LAPTM4B CORO6 TOMM7 PTPRT KRT13 PRR13 ENKD1 ACAT1 HAGH
DUSP6 DBI CDH1 FZD7 QPRT APOBEC3B CSE1L LAMP5 ZBTB4 COXFA4L3 TRIM2 BCL2L14 VSX1 ATP6AP1 MXI1 C11orf24 MFGE8 POLR2H ROPN1 ACOT7 DDX17 SCIN PRSS12 CHMP2B ISG20
TOB1 UGT2B7 MAGI3 MTHFD1 VAV1 CFB MGAT4B UBE2E3 PPIL1 TCEAL4 TSPAN12 F9 HINT1 BAG4 TRIM24 TCF7L2 HTATIP2 GINS3 MRPL45 WNT6 CHCHD2 IMPA2 APMAP ESF1 ZNF432
SUV39H2 TBC1D14 NRIP1 VAPA AGR3 CAP2 INPP4B IFI44 HSF1 RAB11FIP4 TDRD7 ZNF7 GPR160 UBE2T DAPP1 ANAPC11 NTN4 SYNGR1 PAQR4 ENY2 ATP6V1B2 KCTD1 BZW1 HOXB2 MTA1
AK5 RBX1 RABGAP1L CYP2A13 RAB34 CTNNA1 GPRC5C PDCD10 DDHD2 MRFAP1 CENPF AKR1A1 ORMDL3 SAE1 PXMP2 BIRC2 IFITM1 HOXC13 SLC19A2 CTSV SYTL2 PIGT MUC1 ZNF318 BCAS1
REPS2 AHNAK INHBB TIMELESS HOXA5 NREP ENOX1 FAM3B ZNF552 FDXR TSPAN9 AMFR MCM3 TENT5C CCL24 PDIA4 COX7A2 ZNHIT3 SMIM19 KLK5 SLC27A5 H2BC6 KATNA1 ACOX2 DCUN1D5
NAT1 SEC61G RPL19 IQCN C8orf34 RFC4 ATP2B1 RPL11 FAAH2 SRI TARS1 CHST2 RNF135 GSE1 GSTM3 FAM3A ACTL8 ILF2 CDCA5 FADD NME1 YBX3 ENAH RBBP7 PRAME
TBX1 PCDHB11 MYBL1 PTS SLC5A6 RTL6 EIF4A3 GATM PTK6 DLK1 RIC8A CNIH4 EEF1A2 HOXB6 ELAC1 LIMA1 NXPE3 PUM3 PCDHB16 PROSER1 HEATR3 ELAPOR1 BMERB1 SOX4 KIF24
NUDT6 NDUFB6 EFS PTPN4 LGALS2 TMEM132A UCHL1 PAPSS2 CCDC88B DUSP23 NDUFB2 MID1 BEX1 MYBL2 VGLL1 PSMA7 BOC CKS2 CLDN8 AURKA PCDHB2 FIRRM MRPL9 HEBP1 SSR4
SPMIP5 ZFYVE21 BMP7 PTTG1 H2AZ2 LRP8 H2AC8 KRT6B RAD51 PARP1 SYT17 RHBDL2 ITPRID2 MYB CTSA HACL1 SRPK1 DNAJC12 H2BC12L CEP350 COPS7B FA2H TMEM45B FAM216A GPT
CACNA1G PRPSAP1 PPIF EAF2 LCORL TMEM101 SOX9 IGFBP2 DYRK4 ADAM33 SNRPG JCHAIN ARF1 PADI2 TNFRSF17 ASB9 TENT4B FZD10 BTG3 TPD52L1 GALNT14 SNRPD3 ABCC3 SOD2 CDCA7
CHCHD5 SIT1 STARD3NL RBBP8 PHYH H2BC5 DNAJC19 C4A EXOSC9 PLAC8 CHKA CLGN IL6ST CDKN3 PRC1 MFAP2 UBE2Z H2BC3 FANCE CD58 H2AZ1 SDCCAG8 FBXL20 AHR MRPL14
GSTP1 CD59 TRAPPC2 PPFIBP2 ING2 GALE BUD13 ZNF24 RAD17 TASOR2 CXXC4 TNFRSF21 PSMD3 SLC27A2 NDUFB5 VCX CHURC1 ST6GALNAC2 DNAJA4 GTF3A CES2 SLC6A4 ECHDC1 NAT2 IDH2
TGFBR3 MAGEA4 HIPK2 MAGEA12 CREB3L4 ELL3 CALML4 FUCA1 CLDN3 SMR3A CCNE1 CSRP1 ATP5IF1 REEP6 FBXO16 CBLN4 ARHGDIB CAPN6 PSMA3 EMG1 ACTA1 PXDNL CALML5 STAT1 VDAC2
ZNF462 MAP9 TNNI2 TLR7 RPS16 CYB5R1 COL11A2 CCDC43 MRPS21 DUSP4 COX6C CARTPT PDXDC1 PTPRF CHRDL2 PDCD5 SLC24A3 ATP5MC1 ADAMDEC1 SEMA3B OGFRL1 RIT1 MAGED2 ATP5PO H2BC10
TIPIN ARPC1B KRT23 LAX1 NTF3 TTC12 PDCD1 GARS1 NFE2L3 CALCOCO2 SLITRK6 ANLN OSBPL3 IL17B SALL2 SYCP2 CTNND2 TIMM9 OGT DNMT3L TK1 SEM1 CCNB2 STX3 P2RY2
TUBB3 DNALI1 BTF3 TYW1 ATOSA IFI6 PTPRN2 CDC6 FZD9 HMGB3 ABCC11 CENPS BRCA1 KLK10 PYCARD TAF1B MRPS17 ERLIN2 PSD3 PDHA1 GPATCH1 CTBP2 TYMS PFDN5 ZNF688
SNX7 PCM1 CSK UNC13D TM4SF18 DGKI KAT6A PSMD12 RRM2 AK3 ZFHX4 AK2 PAXIP1 ELL2 DVL1 EIF4G3 TFF1 ANXA3 RANBP1 CD4 ESR1 ASH2L S100A11 BTN2A2 RRAGD
FAM241A RARRES1 CETN3 CENPM KLK6 SREBF1 SAR1B CKLF LRRC17 BUB3 SMIM14 S100A16 GPSM2 PDCD4 ZNF165 ECSIT TBCA C8orf44 HSPA14 PPHLN1 COL4A5 RNF7 BAMBI DSP ENDOD1
HOXC9 TFRC GAPDH GSTT1 TP53BP2 SKIC8 GABARAPL2 AGO2 INAVA TRPS1 TMEM186 JAKMIP1 ECHDC3 PPOX MUC20 FOLR1 GSK3B LYN FUBP1 SAR1A PRKX ETFA GTPBP4 DNMT1 ERBB2
CAMK2N1 DTL ADPRHL1 BLVRA MRPS25 ZBED3 PRNP STARD7 DHCR7 IDS SNRPD1 RPS4Y1 TARBP1 CCND1 CDKN2A ISCA2 RAD52 TOP2A COMMD5 ADGRA3 KLK8 CCDC73 COL9A1 GRB14 GDI2
FTO GPT2 HOXD3 GRB7 MYO10 CMTM6 RGS10 EMC8 CBR3 CYB5D2 SMO HNRNPDL SGCE TMEM141 PTGER3 RRAGA FOXD1 MAEL FAM111A H2BC17 ANKRD27 NINJ1 SERP1 HBG1 TMEM121
CNOT2 NRAS H1-2 CHI3L1 PLEK2 RAB35 ALG8 DAP3 PDSS1 CDKN2D TESK2 RPA3 KRT15 TLR5 SCML1 SCRIB CEBPG KIT POP4 PRSS16 COX5A SMPD3 OFD1 TMC6 SNRPB2
SINHCAF LRIG1 CST6 CAND2 RAB3IP NLRP2 CALCA LDHB PPFIA1 DBN1 YIF1A FBRS HM13 UBN1 STMN1 CTPS1 KCTD3 TFCP2L1 TSG101 RABEP1 COX17 RAD51AP1 SLC41A3 TRH PERP
LBR TMEM135 BRME1 SLC1A2 DNAJC15 EFTUD2 SMAD2 TMEM14A BACE2 MAOA ATF5 BRI3 COQ2 MYO6 YBX2 COX20 TULP3 ADGRB2 CERS2 TOM1L1 LFNG BEX2 TCEAL5 CYB5A AP4M1
MTFR2 IL23A WDR6 BAG1 ADRA2C FOXP1 HOXA7 CNOT10 COL9A3 NPY CNTNAP2 AIFM1 ZNF606 EXO1 DHRS7 SH3BGRL CENPN SLC18B1 CXCL9 RAB13 ARL6IP1 TFAP2B MRPL15 TATDN1 CNKSR3
ISG15 SMCHD1 H2BC14 COASY ZNF639 ARMCX2 CMC2 PRKCI DIRC1 HOXC10 IFT88 TTLL12 LNX1 MAD2L1 WDR26 RSU1 TCP1 RAB27A TBL1XR1 FGF12 BSPRY POLR2F RPL23A KDELR2 MESP1
CTTN EPN3 PEX1 IMP3 H1-0 IGFALS CHAF1B TRMT1 MRPS6 PTRH2 FBL UBL5 SEC11C TTK HEXIM1 GAMT RAB4B AGR2 CPEB4 IGLL1 CASP1 VPS37B CPAMD8 S100A9 GATA3
BIK MAL2 IQGAP2 CSRP2 CBR1 RIBC2 TOP2B TMEM131L DCPH1 EPHX2 FAM120A CTSS WSB2 H2BC13 LGR6 BUB1 POLB NDUFC2 PBK MRPL43 ASPHD1 QSOX1 TMPRSS5 CHODL CGN
RAD54L CMSS1 EIF4G1 RPL26 TRIM17 ZNF706 SGCD ATAD5 PEG10 NDC80 CENPE PPP1R3C PHGDH ICMT PBX3 TMA7 H3-3B CNP DNAJC1 ATP2C2 CLDN23 APBB2 RABL6 WWP1 GGA1
CDK2 C3orf52 PPP2R2D SCCPDH PPP1R16A MRPL27 SQOR TSPO ABAT RETREG1 PARP9 TRAPPC4 HMBOX1 SERPINB5 CPEB3 GSTA2 SMU1 DAZAP2 CENPA CITED4 ALG5 ADGRG1 RPL15 COX6A1 PSPH
BRF2 RIDA SLC12A9 AKR7A3 VAV3 MREG PSMC6 RNF43 CTNNAL1 ACSS1 GBA1 LY6D KRT18 LONP2 BIVM LETMD1 NAV2 TBX3 TANC2 P2RY10 ASF1A MACIR ASPM RACGAP1 DACH1
THYN1 FEM1B STYX PRPF18 AR RCC1 CDC123 FOXC1 CNOT7 CARD14 MTA3 NPDC1 MSH3 GLCCI1 XBP1 CAPN13 TYW2 GPX7 NANS PLEKHH3 CKMT1A SNPH CCDC91 CGA RAB11FIP1
VAMP8 CALHM6 MRPS14 NSD3 PRKACB SLC25A29 SQLE TMEM25 GALNT7 ID4 HPS3 PLOD1 DLX5 PCNA BSDC1 STX1A CYB561 PNMA3 NARS2 THSD4 NUCB2 JPT1 MACROH2A1 NOP53 PITPNC1
MORC2 SERPINA5 C8orf33 CRYBG1 ZCRB1 MINDY1 FAM3C OSR2 PAGR1 PNLIPRP2 PHB2 EFHC1 B3GNT5 S100A14 SLC16A6 EN1 COX14 TMSB10 MNAT1 CNIH1 PTPN7 NELL2 ZNF649 ANKRD22 TFF3
